Organism: Mus musculus
Source: Enrichr library Allen Brain Atlas 10x scRNA 2021
Set type: marker genes of a cell type
Resource: https://portal.brain-map.org/

Up-regulated or higher (50):
- Acsl6 (acyl-CoA synthetase long-chain family member 6)
- Ankrd34b (ankyrin repeat domain 34B)
- Atp5f1c (ATP synthase F1 subunit gamma)
- Bola3 (bolA family member 3)
- Ccdc50 (coiled-coil domain containing 50)
- Cited2 (Cbp/p300-interacting transactivator, with Glu/Asp-rich carboxy-terminal domain, 2)
- Coprs (coordinator of PRMT5, differentiation stimulator)
- Cox11 (cytochrome c oxidase assembly protein 11, copper chaperone)
- Ctnnbip1 (catenin beta interacting protein 1)
- Cux1 (cut-like homeobox 1)
- Dnajc27 (DnaJ heat shock protein family (Hsp40) member C27)
- Dusp26 (dual specificity phosphatase 26)
- Eml2 (echinoderm microtubule associated protein like 2)
- Endod1 (endonuclease domain containing 1)
- Fam135a (family with sequence similarity 135, member A)
- Fkbp3 (FK506 binding protein 3)
- Gab2 (growth factor receptor bound protein 2-associated protein 2)
- Gm26691 (predicted gene, 26691)
- GM28285
- Gsdme (gasdermin E)
- Hpf1 (histone PARylation factor 1)
- Ifitm10 (interferon induced transmembrane protein 10)
- Kcnk3 (potassium channel, subfamily K, member 3)
- Klhl32 (kelch-like 32)
- Lancl1 (LanC (bacterial lantibiotic synthetase component C)-like 1)
- Lbh (limb-bud and heart)
- Ldhb (lactate dehydrogenase B)
- Lgi2 (leucine-rich repeat LGI family, member 2)
- Fez1 (fasciculation and elongation protein zeta 1)
- Man2a2 (mannosidase 2, alpha 2)
- Mrpl12 (mitochondrial ribosomal protein L12)
- Ndufa11 (NADH:ubiquinone oxidoreductase subunit A11)
- Ndufa12 (NADH:ubiquinone oxidoreductase subunit A12)
- Ndufb11 (NADH:ubiquinone oxidoreductase subunit B11)
- Pdhb (pyruvate dehydrogenase (lipoamide) beta)
- Phlda1 (pleckstrin homology like domain, family A, member 1)
- Ppp3cc (protein phosphatase 3, catalytic subunit, gamma isoform)
- Shroom2 (shroom family member 2)
- Sirt3 (sirtuin 3)
- Smc6 (structural maintenance of chromosomes 6)
- Snrk (SNF related kinase)
- St8sia4 (ST8 alpha-N-acetyl-neuraminide alpha-2,8-sialyltransferase 4)
- Tmem65 (transmembrane protein 65)
- Tram1 (translocating chain-associating membrane protein 1)
- Ttc39b (tetratricopeptide repeat domain 39B)
- Ubxn2a (UBX domain protein 2A)
- Uri1 (URI1, prefoldin-like chaperone)
- Vps13d (vacuolar protein sorting 13D)
- Yes1 (YES proto-oncogene 1, Src family tyrosine kinase)
- Zfp260 (zinc finger protein 260)

Down-regulated or lower (22):
Sv2b, Rbfox3, Kcnd3, Rasgrf1, Cdk14, Marcks, Nrg3os, Grin2a, Pde4b, Nlgn1, Cacna1e, Pcsk2, Camk2a, Ctxn1, Gap43, Cacna2d3, Grm7, Bcl11a, Epha5, Grm8, Gda, Dpp10

Gene list: Mouse 105 Pvalb
